PD182381
Homo sapiens, Probes & Drugs

Targets (11):
- ALOX12 (arachidonate 12-lipoxygenase, 12S type): biochemical pActivity 5.05
- DNAB: biochemical pActivity 5.4
- FTL (ferritin light chain): biochemical pActivity 4.55
- GAA (alpha glucosidase): biochemical pActivity 4.55
- HTT (huntingtin): biochemical pActivity 4.7
- KDM4E (lysine demethylase 4E): biochemical pActivity 6.25
- KMT2A (lysine methyltransferase 2A): biochemical pActivity 4.7
- MAPT (microtubule associated protein tau): biochemical pActivity 5.5
- MEN1 (menin 1): biochemical pActivity 4.7
- PKM (pyruvate kinase M1/2): biochemical pActivity 4.4
- RAD51 (RAD51 recombinase): biochemical pActivity 6.07
